Gene list: Subarachnoid Hemorrhage
Species: Homo sapiens
Database: Enrichr library GeDiPNet 2023
Set type: genes associated with a disease
Resource: http://gedipnet.bicnirrh.res.in/

Genes (39):
ELN PPARG ITGA2 MYH11 COL3A1 MFAP5 TGFBR1 UNC5B NTN1 CASP3 GP1BA ANGPTL6 ACTA2 PRKG1 EDNRB NOS2 LOX MYLK TGFB3 SMAD4 MAT2A TGFB2 DOCK8 ITGA2B ITGB3
GP1BB SMAD3 CD109 ACVRL1 FOXE3 THSD1 ADORA1 FBN1 GDF2 TGFBR2 ENG F10 TGFBR3 EDN1
